# tRNA 3'-terminal CCA addition

Organism: Nakaseomyces glabratus CBS 138
Source: Gene Ontology annotations
Aspect: biological process
Evidence codes: IGI genetic interaction; ISM sequence model

Post-transcriptional addition of the terminal 3' CCA sequence to a tRNA which does not encode this sequence within the primary transcript. CCA addition proceeds by the sequential addition of CTP, CTP, and then ATP to the 3' end of the tRNA, yielding a diphosphate with each nucleotide addition.

Genes annotated directly (1):
- CCA1 (tRNA adenylyltransferase): acts upstream of or within, IGI with SGD:S000000970 PMID:12478587; ISM PMID:12478587

Identifier: GO:0001680
Parent terms: is a tRNA 3'-end processing
